Relations of Homo sapiens MTCP1 in MSigDB transcription factor motif sets, through Pathway Commons

MTCP1 has its expression controlled by ELK1; GABPA; GABPB2.